# ZNF134 (zinc finger protein 134)

Organism: Homo sapiens
Source: DoRothEA, low-confidence levels D and E
Confidence scale: A (highest, curated) to E (lowest, predicted from motifs or co-expression)

Confidence E, positive mode of regulation (605):
ABCA5, ABCB5, ABCF1, ABCG4, ABI2, ABRAXAS2, ABTB1, ACAN, ACIN1, ACOT11, ACOXL, ADAMTS13, ADAMTS5, ADAMTSL2, ADCY5, ADD1, ADD3, ADGRF3, ADGRG1, ADNP, AGRP, AKAP8L, AKT1, AKTIP, ALDH1A1,
ALDH1L1, ANK2, ANO4, ANXA4, APBB3, APLP2, ARHGAP33, ARL14EP, ARLN, ASF1B, ASH1L, ASNSD1, ATG4B, ATMIN, ATP2B2, ATP2B3, ATP5MC2, ATP6V0D1, ATP6V1A, ATP7B, ATXN1L, ATXN7L3B, AXIN1, BAG5, BAHD1,
BCAR3, BCL9, BFSP1, BMX, BRD3, BRF1, BRF2, BTBD3, BTN3A1, BTN3A2, BTN3A3, C21orf58, C2orf81, C3orf38, C4BPB, C5orf47, CALHM5, CALM1, CAMK1, CAPS2, CARHSP1, CARS2, CBLL1, CCKBR, CCR6,
CD34, CD5L, CDC23, CDH2, CDH4, CDHR1, CDKL2, CDKN2A, CDKN2AIP, CDRT15L2, CDYL, CEACAM1, CEACAM20, CEBPZ, CEL, CEP43, CEP63, CHAMP1, CHD4, CHD8, CHD9, CHDH, CHODL, CHRNA2, CKMT2,
CLASP1, CLEC18B, CNKSR2, COBL, COIL, COL4A3, COMT, CPNE4, CPS1, CRB1, CRB2, CSAG3, CSTF1, CSTF2T, CTDSP2, CTTNBP2NL, CTU2, CYP27C1, CYP2F1, D2HGDH, DCDC2C, DCLK1, DCLRE1A, DDX19B, DDX20,
DENND2C, DEPP1, DHTKD1, DNAJA2, DNAJA4, DNASE1L1, DOCK9, DPF2, DPYSL2, DSTN, DSTYK, DUOXA1, DUSP14, DUSP6, DYRK1A, EGFR, ELAC1, ELAPOR1, EPHX3, ERVV-2, EXOC8, FAHD2A, FAHD2B, FAM117A, FAM13B,
FAM168B, FANCD2, FATE1, FBXL5, FBXO21, FBXO28, FGF13, FOXJ2, FOXN1, FOXN4, FPGS, FREM1, FRS2, FXR2, FZD3, GADL1, GALR2, GEMIN4, GET3, GID4, GID8, GIN1, GJB7, GJD2, GK5,
GLB1L3, GLUL, GLYR1, GNA13, GOLGA7, GPX7, GRAMD4, GRIA1, GRIK1, GRM4, GRM8, GSPT2, GTF3C4, GTPBP6, GTSE1, HAS1, HAVCR1, HERC1, HERC2, HLA-DRB1, HLA-DRB5, HMGN4, HOXB9, HPDL, HSD17B1,
HTATIP2, HTR3C, HTR5A, HTRA3, HYI, ICE1, IDI1, IGFALS, IK, IL12RB1, IL17RB, IL17RE, IL17REL, IL7, ING1, ITGA2B, JMY, JPT2, JUP, KANSL2, KARS1, KAT7, KBTBD4, KCNH2, KCNIP2,
KCNJ3, KCP, KCTD18, KDM2A, KDM3B, KDM5A, KDM8, KIAA1143, KLHL11, KLHL3, KREMEN1, KRR1, KRTAP10-1, L3MBTL2, LAIR2, LAMTOR1, LAMTOR4, LANCL1, LAYN, LDB1, LRG1, LRRC24, LSM14A, LXN, LZTR1,
MADD, MAP7, MAPKAPK3, MB, MBD5, MCTP1, MECP2, MED1, MEST, METAP2, METTL14, MFN1, MID1, MIEF1, MLLT1, MPDU1, MPDZ, MR1, MRFAP1L1, MRM2, MROH1, MRPL35, MRPS33, MSI2, MSL2,
MT1H, MTMR4, MTNAP1, MTOR, MTRNR2L7, MUC4, MVD, MYH3, MYNN, MYO18B, NAA30, NAA50, NADSYN1, NDUFA5, NDUFAF7, NEDD4L, NFX1, NGF, NLRC5, NR1H2, NR2E1, NRBP2, NUBP1, NUDT1, NUDT21,
NUMB, NUP133, NUP35, NUP43, ODAPH, ODC1, OGA, OLFM3, OSBPL3, OSBPL7, PARD3, PCBP4, PCNT, PDCD1, PDE1A, PDE4B, PDE4C, PDE4DIP, PDK3, PGAM4, PHAX, PHF7, PHGR1, PHLPP2, PHPT1,
PIK3AP1, PIK3C3, PIK3R1, PIKFYVE, PLA2G4F, PLEKHA6, PLEKHF2, PLEKHG4B, PLEKHG6, PLIN5, PLRG1, PNMA2, POLE3, POLR1C, POLR1E, POR, POTEB2, POTEC, PPM1L, PPP1R3D, PPP2R2A, PPP2R5C, PREX1, PRIM2, PRKAR1A,
PRKCG, PRMT8, PRPF6, PRPF8, PRSS8, PTPA, QRICH1, RABEP1, RABGGTA, RAD51C, RALGAPB, RANGAP1, RAPGEF1, RAPGEF4, RC3H2, RCCD1, REEP2, REM2, RETREG3, RETSAT, REV1, RFC2, RFX6, RHOBTB3, RIN3,
RIOK2, RNF139, RNF166, RNPEPL1, RPL5, RPRD2, RRAGA, RSBN1, RTF1, RTL6, RTRAF, RUNDC3A, RUNX1T1, SAP30L, SART3, SCGB2B2, SCRN1, SELENOM, SEMA3D, SENP2, SEPTIN11, SERPINA3, SERPINA9, SETD2, SF1,
SFI1, SHANK2, SIL1, SIN3A, SLC13A3, SLC17A5, SLC17A9, SLC2A5, SLC39A5, SLC41A1, SLC47A2, SLC4A8, SLC6A11, SLMAP, SLU7, SMAD4, SMARCA2, SMARCA5, SMARCE1, SMCR8, SMG8, SMIM2, SMO, SMOX, SNAPIN,
SNN, SNX27, SOCS6, SORT1, SP7, SPEG, SPIB, SPOP, SPTBN4, SQSTM1, SRD5A2, SRRD, ST18, STAU2, SUPT16H, TADA2B, TAF7, TASL, TBATA, TBCEL, TBX5, TCEAL5, TCEANC, TCF23, TCF25,
TCOF1, TCP11, TEAD2, TERB2, TEX14, TGIF1, THAP4, THBS3, THUMPD1, TICAM1, TLE5, TLK2, TLX2, TMED8, TMEM108, TMEM132D, TMEM150C, TMEM184A, TMIGD1, TMPRSS13, TNFAIP2, TNIK, TNS1, TOP2A, TOP2B,
TRAPPC2B, TREX1, TRIM28, TRIM32, TRIM33, TRIM49, TRIM49C, TRIM7, TRIP12, TRPV2, TRPV4, TSLP, TSPAN17, TSPYL1, TSPYL5, TTF1, TUBB, TUFT1, TULP1, TVP23B, TVP23C, TVP23C-CDRT4, U2AF2, UBE2U, UBQLN2,
UNC13A, USP27X, USP7, USP8, USP9X, UTP23, UVSSA, VAPB, VEZF1, VIRMA, VPS41, VSIG10, VWA5A, WASHC3, WDR37, WDR82, WDR86, WFDC2, WIPF2, WNT16, WWC2, XCR1, XKR9, YLPM1, YTHDF2,
ZBTB39, ZBTB6, ZC3H13, ZFP64, ZFYVE9, ZIK1, ZKSCAN2, ZNF12, ZNF124, ZNF136, ZNF14, ZNF154, ZNF155, ZNF16, ZNF165, ZNF17, ZNF197, ZNF200, ZNF211, ZNF226, ZNF229, ZNF230, ZNF24, ZNF256, ZNF260,
ZNF264, ZNF268, ZNF282, ZNF287, ZNF292, ZNF304, ZNF317, ZNF329, ZNF341, ZNF350, ZNF354C, ZNF385A, ZNF398, ZNF416, ZNF418, ZNF419, ZNF426, ZNF45, ZNF501, ZNF510, ZNF518B, ZNF543, ZNF549, ZNF551, ZNF568,
ZNF570, ZNF574, ZNF582, ZNF585B, ZNF597, ZNF613, ZNF614, ZNF615, ZNF618, ZNF625, ZNF627, ZNF649, ZNF668, ZNF669, ZNF671, ZNF689, ZNF699, ZNF7, ZNF766, ZNF772, ZNF773, ZNF776, ZNF79, ZNF805, ZNFX1,
ZPBP, ZSCAN12, ZSCAN25, ZXDA, ZXDB
